# GO0004565 beta galactosidase activity

Organism: Homo sapiens
Source: miEAA, miRWalk GO mature

microRNAs (6):
- hsa-miR-10b-5p
- hsa-miR-16-5p
- hsa-miR-155-5p
- hsa-miR-185-5p
- hsa-miR-10a-5p
- hsa-let-7b-5p
